Organism: Arabidopsis thaliana
Source: Gene Ontology annotations
Aspect: molecular function
Evidence codes: IDA direct assay; IEA electronic annotation; IMP mutant phenotype; ISS sequence or structural similarity; TAS traceable author statement

Genes annotated directly (8):
- PYK10 (Glycosyl hydrolase superfamily protein): enables, IDA PMID:27612205
- TGG2 (glucoside glucohydrolase 2): enables, IMP PMID:16640593; TAS PMID:7766881; IEA
- BGLU36 (beta glucosidase 36): enables, IEA; ISS
- TGG1 (thioglucoside glucohydrolase 1): enables, IDA PMID:15643972; IMP PMID:16640593; IDA PMID:19703694; IEA; 1 more
- BGLU34 (beta glucosidase 34): enables, IDA PMID:19703694; IEA
- PEN2: enables, IDA PMID:19095900
- TGG3 (thioglucoside glucosidase 3): enables, IDA PMID:12010464; IEA; ISS
- BGLU35 (beta glucosidase 35): enables, IDA PMID:19703694; IEA

GO term: thioglucosidase activity
Catalysis of the reaction: a thioglucoside + H2O = a thiol + a sugar.
Identifier: GO:0019137
Synonyms: myrosinase activity; sinigrase activity; sinigrinase activity; thioglucoside glucohydrolase activity
Parent terms: is a hydrolase activity, hydrolyzing O-glycosyl compounds
